Sideroblastic anemia X-linked
Homo sapiens, Enrichr library Rare Diseases GeneRIF Gene Lists

Set type: genes associated with a disease
Resource: https://www.ncbi.nlm.nih.gov/gene/about-generif

Genes (14):
TRNT1, SLC40A1, SUCLA2, PUS1, ALAS1, ABCB7, TET2, GLRX5, ALAS2, HSPA9, SLC25A38, NDUFB11, SLC19A2, FTMT
